Poliomyelitis
Homo sapiens, Harmonizome dataset DisGeNET Gene-Disease Associations

A viral infectious disease that results_in destruction located_in motor neurons, has_material_basis_in Human poliovirus 1, has_material_basis_in Human poliovirus 2, or has_material_basis_in Human poliovirus 3, which are transmitted_by ingestion of food or water contaminated with feces, or transmitted_by direct contact with the oral secretions. The infection has_symptom fever, has_symptom sore throat, has_symptom headache, has_symptom vomiting, has_symptom fatigue, has_symptom neck stiffness, has_symptom muscle spasms, and has_symptom acute flaccid paralysis. (Human Disease Ontology, DOID_4953)

Link: https://www.disgenet.org/browser/0/1/0/C0032371
Set type: disease
Association: gene-disease associations curated from genetic association studies
Measurement: genetic association by data aggregation from genome-wide association and other genetic association studies

Genes (21):
- CPVL (carboxypeptidase vitellogenic like)
- PIK3CA (phosphatidylinositol-4,5-bisphosphate 3-kinase catalytic subunit alpha)
- CST3 (cystatin C)
- VHLL (VHL like)
- CHAT (choline O-acetyltransferase)
- MRC1 (mannose receptor C-type 1)
- AFP (alpha fetoprotein)
- NECTIN2 (nectin cell adhesion molecule 2)
- CD46 (CD46 molecule)
- NECTIN4 (nectin cell adhesion molecule 4)
- MMUT (methylmalonyl-CoA mutase)
- PVR (PVR cell adhesion molecule)
- ICAM1 (intercellular adhesion molecule 1)
- LSM2 (LSM2 homolog, U6 small nuclear RNA and mRNA degradation associated)
- MIA (MIA SH3 domain containing)
- FCGR3A (Fc gamma receptor IIIa)
- CCR5 (C-C motif chemokine receptor 5)
- MEFV (MEFV innate immunity regulator, pyrin)
- RACK1 (receptor for activated C kinase 1)
- TLR5 (toll like receptor 5)
- ELF4 (E74 like ETS transcription factor 4)
